Gene set: STV1
Species: Saccharomyces cerevisiae
Database: YeastEnrichr library PPI Hubs BioGRID 2018
Set type: interaction partners of the named gene

Genes (60):
PAC1 VMA5 ATG23 SSB1 VMA1 FRT1 VMA13 VMA8 VPS34 DYN1 CDC3 DNF2 ISW1 SEC23 ATG9 VPH1 VMA6 NDC80 VPS30 BUD27 SEC13 VPS15 VMA2 SBP1 TLG2
KOG1 VMA4 SPO21 VMA10 YKE2 END3 PUF3 PSG1 FRE1 ATG27 MYO1 NUF2 PKC1 VMA7 BIK1 SMY1 CNM67 TEA1 RPT5 NAB2 LAM4 ATG8 ZRC1 YAF9 MPS2
BFR1 BUL2 STE4 ERV25 SEC24 DIA4 ARF1 PGD1 CCR4 MMR1
